Organism: Homo sapiens
Source: Enrichr library DepMap CRISPR GeneDependency CellLines 2023
Set type: genes whose CRISPR knockout reduces the fitness of a cancer cell line
Resource: https://depmap.org/

Genes (628):
CBX1 LIN7C ZNF593 ARHGAP27 MRPS25 RAB7A SLC35D2 SNTA1 CCNYL1 TCF7 MRPL24 PAN2 COL7A1 EPS15L1 CRYBA1 SULT1A1 MRPL9 LIX1L KIAA1143 ATP5MC1 F2R RPL6 FAR2 PSME3 TGFBR1
MKRN1 HNRNPR NDUFB2 EARS2 MRPL44 KIF14 MYBPHL BCAP29 RUNX2 FERMT2 RPL35A DDN KATNB1 H2AC25 SOS1 BTBD7 POLR1G CCDC150 AP3S1 GLRX2 LRRC39 COX10 NOA1 PAIP1 EGLN1
LENG1 AARS2 C16orf86 DCAF15 LLPH WAPL INPP1 HJV ELMO2 SRRM2 FAM229A COCH PPT2 PSMG1 NDUFS7 TRA2A UBIAD1 MRPL28 RSPH9 SLC25A33 CERS2 ZFC3H1 HAO2 MRPL47 CKAP2L
GDNF TRAPPC13 S100A14 MEIOC RPSA PTK2 AIFM1 UNC119 CDC42SE1 ARPP19 HOXD13 GCSH ATP5MG MRPS33 MAPRE1 CPAMD8 UBE2H NCKAP5L KMT2A TMEM92 RGS13 PTPN1 KIFC1 KLF16 SEC62
ISCA1 C1orf54 STARD7 STAMBP WDR47 ATP5PF PGAP6 ATXN7L2 NARS2 DYNLT4 UBL4B CLCC1 DERL2 MAST2 COQ2 SEPSECS ADAM11 ALX3 ARHGAP19 CCNE1 HAPLN2 CCL7 C1D DPY30 MBTPS2
RAD23A CEP290 QRICH1 ERP44 PDCL CHCHD10 ENAH TMEM242 BNIP3 NFKBIE RARS2 ARF3 CNOT6L UBE2R2 PDCL2 BAG4 XAGE3 PCP4L1 NDUFA13 E2F3 TRMT10C AOAH MST1 ELAVL1 WARS2
TUFM CDS2 YPEL1 RPL36A EPC1 BARD1 SLC25A5 NDUFS3 ANKRD52 ZNF730 AHSA1 BTRC ST3GAL3 NFE2L3 IMMT DNAI3 BPIFC SLC25A41 LTF UTP14A SEPHS2 KRTAP9-6 MRPS28 MAZ NISCH
HNRNPUL2 IL36B STK3 TUBG2 KRTAP21-1 MYO1A FAAP24 BAZ1B QRSL1 TSC22D2 UGT2B15 MRPL16 HESX1 PDZD9 SELENOW RBM7 ZBTB39 XRCC2 IL18 RHOC C18ORF21 MBD6 RTL5 SCG5 SMG1
SYNPO2L NFYA MRPL14 STX4 TEAD3 SMCHD1 TROAP PDSS1 NAA30 CRX NUP35 CHAD GNAO1 PDCD5 LSM14A COX5B NEMP2 MGAT1 TET1 MLX MRPL58 H1-2 INTS4 CSF1 XYLT2
WDR76 DCAKD RHOA MDH2 PPP1R1A TMEM41B MED7 MOV10 H3-4 KIF18B UFM1 HOXC13 EPS15 NCOR1 PPP3CB CLTA METTL15 APOOL KPNA4 CLDN6 EXTL3 ATP5MJ ABCD3 LCE2C ALPK3
CIMAP3 UBE2Q1 C1orf56 UCN ANP32B ESCO2 TIPE2 SETD5 PAQR6 PARS2 TSPAN31 APH1A HK2 CKLF TACC3 ZNF169 GPBP1L1 CMC1 EEF1E1 HENMT1 UQCRQ CEPT1 PDCL3 SPRR1B EHMT2
ZNF91 BCL9 NDUFB11 DENND2D ITGB5 CIAO2A CD86 HNRNPA1L2 MAPKAP1 TSEN34 TMEM167A UBE2V1 ZNF687 E2F1 PTMS ANP32E RNF123 CCNE2 AHCYL1 KMT2D ZFYVE9 RILP TTL UBAP2L RPP25L
DROSHA NDUFA2 NUMB ATF7 TIPRL RPL15 MRPL20 WDR36 FGG FOXM1 SLC35C1 DDA1 EIF1AY OTUB1 SP7 PLAUR C1orf162 GPALPP1 SHLD2 MTERF3 NDUFA6 PDZK1 NOSTRIN HSD17B10 P3H1
RCOR2 SOCS3 TSHB HPR KCTD10 FAM90A1 GLMN ATAD1 NPM1 CORO6 AP4S1 FCGR1A ZFP36L1 IQCB1 RASL10A NRDC MSL1 RPL23A LCE1F PIGB KRTAP4-9 H3C11 RPL13A MOG HIGD2A
TJAP1 SSBP3 DHX30 JTB BORCS5 DENND1C TMEM184C MCPH1 MTIF2 RDM1 TUBE1 TCEAL7 TOX4 NDUFB4 TBC1D28 PTBP1 PIGW CREB3L4 COG7 C14orf119 TEF METTL1 TAF4 MRPS18B EAF1
CREBBP AQP2 MRPL23 ADAMTS3 PYURF YEATS2 NDUFB1 SLC35B2 ERBB3 MRPL19 NDUFS2 VTI1B LEO1 INHBE FAM25A MRPL15 PIGY APLP1 C2CD4D ENDOG MRPL48 APOF PNISR KCNA2 COIL
WAC ACVR2A SMS ARHGAP30 PNKP IER3IP1 PCDHB7 TCERG1 ANKMY2 C3orf38 HOXC5 ARHGAP29 DUXA TDRD10 BRMS1 YIPF3 RRN3 ANO6 RIT1 NACA2 MRE11 DRAP1 MICOS10 TRIM46 MED10
BCS1L UBA5 EPOP C2orf76 CKAP2 RALBP1 ISYNA1 FAM161A THAP5 CATSPERT GFM2 ZNF708 YWHAZ KRT8 ATP5MC2 LST1 USP14 CDC25B SLC39A8 KCNJ9 C1S APEH TSFM RICTOR UFC1
KRTCAP2 CBLN4 RPL7L1 ZNF124 VCF2 AP2B1 MRPL17 LPCAT3 KIFBP ZC3H13 TAX1BP3 RANBP1 RHOT1 REV3L TAF1D KHDRBS1 NDUFC1 MAPK14 PFDN4 CSK NDUFB6 FAAP20 ADAM17 NAA38 WNT10B
MGAT4A NDUFAF4 VPS4A ELF2 MBTD1 DENND2C ITGAV JMJD6 GGCX AKIRIN1 COA5 ZNF99 GLIPR1L1 ARHGAP11A FAM50A MEAF6 POGZ NABP2 NDE1 ICE2 KCNA10 COX4I1 ERCC4 RPS10 ZFP36L2
ARMCX6 NDUFS1 COX6B1 TEFM NCKAP1 GNA12 EEF1A1 TADA2A NDUFA5 ERLN RLIM RFC1 TNS2 CRIP3 COX15 LEMD2 CD37 RCOR1 AURKAIP1 LHX1 DNAJA1 CCDC9 NDUFV1 TEX19 DDX50
THEM5 DIP2B SSR2 ABCA4 CWF19L1 PYM1 RPS2 EPN3 LENG8 PLAAT5 TBL1XR1 TWNK KLHL22 MRPL18 MIOS AKR1B15 CCDC38 KLHL11 PAQR8 UQCRB MRPL3 RND1 COP1 RANBP3 LCE3A
SNRPD3 DERA YPEL3 PCBD2 ZNF658 GOT2 EXOC8 SLMAP UCHL5 CPB1 MAN2C1 KBTBD12 ASNS CTDNEP1 FRMD5 CACNB3 HID1 WDR70 EEF1AKMT3 MRPS35 HIPK1 GLRX5 STXBP3 VCL ZNF486
TXK SUCLA2 NUDT16L1 POU2F1 HSF5 LMNA UQCR11 KCNC4 MRPL50 NME2 CHD1 ARL1 CEP131 MCCD1 NDUFAF7 FDX1 ATP23 FAM171B ZZZ3 LPAR3 PRKAR1A PRRC2A ESYT1 ZNF311 SLC16A5
ACR ITM2B B4GALT3 PXN ST13 CALML6 SNRNP48 ZNF385A SPCS1 CYC1 H3-3B TOR2A TMOD4 PEX11B TRIO MPPE1 MDM2 UBC AMPD2 CABP7 METTL17 RPL21 VPS52 PCNP CELF5
C2orf15 POLQ ZDHHC18

Gene list: No.11
